Gene set: delayed female fertility
Species: Mus musculus (genes given as human orthologs)
Database: Harmonizome dataset MPO Gene-Phenotype Associations
Description: ability of a female organism to produce live offspring occurring at a later than expected age (Mammalian Phenotype Ontology, MP_0008976)
Link: http://www.informatics.jax.org/searches/Phat.cgi?id=MP:0008976
Set type: phenotype
Association: gene-phenotype associations from phenotyping studies of knockout mice
Measurement: association by various assays depending on phenotype

Genes (11):
FSHR, LPIN1, AKAP12, KIT, GNRH1, COL1A1, CD9, UBE2Q1, DNAJC6, NOS3, GHR
